GGGGCCG
Mus musculus, miEAA, miRBase Seed family mature

microRNAs (2):
mmu-miR-128-1-5p, mmu-miR-128-2-5p
